premigratory neural crest
Danio rerio, Alliance of Genome Resources curated wild-type expression

Premigratory neural crest population that develops from the neural plate border. The cells of this group will undergo epithelial to mesenchymal transition and delaminate to produce the migratory neural crest.

Identifier: ZFA:0007083
Parent terms: is a neural crest
Child terms with annotated genes: premigratory neural crest cell (4); premigratory cranial neural crest (2); premigratory trunk neural crest (2)
Aspect: zebrafish anatomy

Genes expressed here (8):
- bmp5 (bone morphogenetic protein 5): (Segmentation:14-19 somites, RNA in situ) PMID:27790787
- ets1 (ETS proto-oncogene 1, transcription factor): (Segmentation:1-4 somites, RNA in situ) PMID:30513303
- fli1 (Fli-1 proto-oncogene, ETS transcription factor): (Segmentation:1-4 somites, RNA in situ) PMID:30513303
- foxd3 (forkhead box D3): (Segmentation:5-9 somites, RNA in situ) PMID:26459057; (Segmentation:10-13 somites, RNA in situ) PMID:34389276
- pax3a (paired box 3a): (Segmentation:5-9 somites, RNA in situ) PMID:26459057
- sox10 (SRY-box transcription factor 10): (Segmentation:5-9 somites, RNA in situ) PMID:26459057
- sox9b (SRY-box transcription factor 9b): (Segmentation:1-4 somites, RNA in situ) PMID:30513303
- tfec (transcription factor EC): (Pharyngula:Prim-5, RNA in situ) PMID:33439865

Further genes annotated to more specific terms (3):
- cdh1 (cadherin 1, type 1, E-cadherin (epithelial))
- crestin (crestin)
- gbx2 (gastrulation brain homeobox 2)
